# hindlimb digit 5 dermis

Organism: Mus musculus
Source: Alliance of Genome Resources curated wild-type expression
Aspect: anatomical structure

Genes expressed here (1):
- Pde8b (phosphodiesterase 8B): (TS23, RNA in situ) PMID:21267068

Identifier: EMAPA:18129
Parent terms: part of hindlimb digit 5 skin; part of hindlimb digit dermis
